microRNA set: Tuberculosis Pulmonary
Species: Homo sapiens
Database: miEAA, MNDR precursor

microRNAs (12):
- hsa-mir-1184-1
- hsa-mir-509-1
- hsa-mir-124-2
- hsa-mir-151a
- hsa-mir-1972-1
- hsa-mir-451a
- hsa-mir-486-1
- hsa-mir-371a
- hsa-mir-664a
- hsa-mir-203a
- hsa-mir-663a
- hsa-mir-124-3
